Organism: Homo sapiens
Source: miEAA, GO Annotations indirect mature

microRNAs (50):
hsa-miR-103a-3p, hsa-miR-107, hsa-miR-130a-3p, hsa-miR-130b-3p, hsa-miR-193b-3p, hsa-miR-19a-3p, hsa-miR-19b-3p, hsa-miR-301a-3p, hsa-miR-301b-3p, hsa-miR-30c-5p, hsa-miR-34a-5p, hsa-miR-3666, hsa-miR-4263, hsa-miR-4282, hsa-miR-4295, hsa-miR-4509, hsa-miR-454-3p, hsa-miR-4671-3p, hsa-miR-4744, hsa-miR-4799-5p, hsa-miR-548a-5p, hsa-miR-548ab, hsa-miR-548ad-5p, hsa-miR-548ae-5p, hsa-miR-548ak,
hsa-miR-548am-5p, hsa-miR-548ap-5p, hsa-miR-548aq-5p, hsa-miR-548ar-5p, hsa-miR-548as-5p, hsa-miR-548au-5p, hsa-miR-548av-5p, hsa-miR-548ay-5p, hsa-miR-548b-5p, hsa-miR-548bb-5p, hsa-miR-548c-5p, hsa-miR-548d-5p, hsa-miR-548h-5p, hsa-miR-548i, hsa-miR-548j-5p, hsa-miR-548k, hsa-miR-548l, hsa-miR-548o-5p, hsa-miR-548w, hsa-miR-548y, hsa-miR-559, hsa-miR-576-5p, hsa-miR-577, hsa-miR-651-5p, hsa-miR-8054

microRNA set: hypoxanthine metabolic process (GO:0046100)
